Organism: Rattus norvegicus
Source: miEAA, GO Annotations indirect mature

microRNAs (2):
- rno-miR-208a-3p
- rno-miR-1-3p

microRNA set: endothelial microparticle (GO:0072563)
